GO term: negative regulation of double-strand break repair
Species: Gallus gallus
Database: Gene Ontology annotations
Description: Any process that stops, prevents or reduces the frequency, rate or extent of double-strand break repair.
Identifier: GO:2000780
Parent terms: is a negative regulation of DNA repair; is a regulation of double-strand break repair
Regulates: negatively regulates double-strand break repair
Child terms with annotated genes: negative regulation of double-strand break repair via homologous recombination (19); negative regulation of double-strand break repair via nonhomologous end joining (5)
Aspect: biological process
Evidence codes: IEA electronic annotation

Genes annotated directly (3):
- RNF169 (ring finger protein 169): involved in, IEA
- OTUB1 (OTU deubiquitinase, ubiquitin aldehyde binding 1): involved in, IEA
- TWIST1 (twist family bHLH transcription factor 1): involved in, IEA

Further genes annotated to more specific terms (24):
A0A8V0YFQ4, ABL1, C1QBP, CGAS, ERCC6, FANCB, FBXO18, FIGNL1, FIRRM, HELB, HSF1, KLHL15, MRE11, NUDT16L1, PARPBP, PLK1, POLQ, RADX, RIF1, SHLD2, SHLD3, SMCHD1, TP53BP1, UBQLN4
